Gene list: chrm1
Species: Homo sapiens
Database: Harmonizome dataset GeneRIF Biological Term Annotations
Description: cholinergic receptor, muscarinic 1. The muscarinic cholinergic receptors belong to a larger family of G protein-coupled receptors. The functional diversity of these receptors is defined by the binding of acetylcholine and includes cellular responses such as adenylate cyclase inhibition, phosphoinositide degeneration, and potassium channel mediation. Muscarinic receptors influence many effects of acetylcholine in the central and peripheral nervous system. The muscarinic cholinergic receptor 1 is involved in mediation of vagally-induced bronchoconstriction and in the acid secretion of the gastrointestinal tract. The gene encoding this receptor is localized to 11q13. [provided by RefSeq, Jul 2008] (NCBI Entrez Gene Database, 1128)
Set type: biological term
Association: gene-biological term associations from literature-supported statements describing functions of genes
Measurement: association by literature curation

Genes (5):
- CHRM3 (cholinergic receptor muscarinic 3)
- CHRM1 (cholinergic receptor muscarinic 1)
- MIR107 (microRNA 107)
- CHRM2 (cholinergic receptor muscarinic 2)
- CHRNB1 (cholinergic receptor nicotinic beta 1 subunit)
